microRNA set: GO0034392 negative regulation of smooth muscle cell apoptotic process
Species: Rattus norvegicus
Database: miEAA, miRWalk GO mature

microRNAs (3):
rno-miR-206-3p, rno-miR-1-3p, rno-miR-320-3p
